Organism: Caenorhabditis elegans
Source: WormEnrichr library GO Biological Process 2018
Set type: genes annotated to a Gene Ontology biological process

Genes (9):
- wht-6 (ABC transporter domain-containing protein)
- wht-2 (ABC transporter domain-containing protein)
- wht-7 (ABC transporter domain-containing protein)
- wht-1 (ABC transporter ATP-binding protein/permease wht-1)
- wht-3 (ABC transporter ATP-binding protein/permease wht-3;ABC transporter domain-containing protein)
- abcx-1 (ABC transporter family G domain-containing protein)
- wht-4 (ABC transporter domain-containing protein)
- wht-5 (ABC transporter domain-containing protein)
- wht-8 (ABC transporter domain-containing protein)

Gene list: cholesterol efflux (GO:0033344)
